CDC14
Saccharomyces cerevisiae, YeastEnrichr library PPI Hubs BioGRID 2018

Set type: interaction partners of the named gene

Genes (227):
ACE2 ACM1 ADK1 ALY1 APE1 ASE1 ASK10 ATG20 ATG9 ATP3 ATP5 ATP7 AVO1 BBP1 BCK1 BFA1 BMH1 BMS1 BNI1 BNR1 BOI1 BRE5 BUB2 BUD3 CBF2
CBK1 CCR4 CDC14 CDC15 CDC28 CDC31 CDC48 CDC5 CDC53 CDC6 CDC8 CDH1 CHK1 CHS2 CKA1 CKA2 CKB2 CLB3 CLU1 CMR2 CNM67 CSM1 CTF18 CVM1 DAS1
DBF2 DCN1 DHH1 DIG1 DMA2 DOM34 DPM1 DSN1 DUN1 DYN1 ECM5 ELO2 EMC10 ERB1 ERV46 ESA1 FMP48 FOB1 FUR1 FUS3 GCN1 GIC1 GIN4 GLC7 GLO2
HEF3 HHT1 HHT2 HIS3 HMS1 HSL1 HSP42 HSP82 IES3 INN1 IPL1 IQG1 ITC1 KAR9 KCC4 KEL1 KIN2 KSS1 LGE1 LRE1 LRS4 LSG1 LTE1 MAD1 MCK1
MCM3 MCR1 MET14 MMS22 MOB1 MPH1 MPS2 NAB2 NBP1 NCE102 NET1 NIS1 NUD1 NUR1 ORC1 ORC2 ORC6 OSM1 PAC2 PBS2 PHO86 PIL1 plk1 PRE1 PRK1
PSE1 PSR2 PTC1 PTC7 PTP1 PUF2 PUF3 PUP1 PUP3 RAD50 RAD9 RAV1 RBL2 RCK2 RET2 RGA2 RIF1 RIM20 RIO1 RKI1 ROM1 RPA12 RPA135 RPA14 RPA190
RPA34 RPA49 RPB5 RPC10 RPC82 RPF2 RPL9B RPN2 RPO21 RPT3 RPT4 RRN10 RRN9 RSC1 RSP5 RTG2 RTK1 RVS161 SAK1 SAL1 SEC4 SET1 SFB3 SFI1 SGO1
SIC1 SIR1 SIR2 SLD2 SLI15 SMC4 SNF1 SNF4 SOK1 SPC110 SPC29 SPC42 SPC72 SPE3 SPO14 SPT10 SPT21 SRP1 SRP40 SSA1 SSB2 SSZ1 STE7 SWE1 SWI5
SWI6 TEM1 TIM44 TOF2 TOR1 TOR2 TPD3 TPS1 TSA2 UBC9 UBP3 UBX2 ULP1 ULP2 ULS1 UTP7 VAS1 VHS1 VHS2 VPS13 WHI3 YCH1 YDL129W YDR239C YEN1
YER158C YVH1
